# calcineurin complex (GO:0005955)

Organism: Rattus norvegicus
Source: miEAA, GO Annotations indirect mature

microRNAs (1):
rno-miR-499-5p
